Gene list: GOBP_RANDOM_INACTIVATION_OF_X_CHROMOSOME
Species: Homo sapiens
Database: MSigDB 2026.2.Hs, GO biological process
Description: random inactivation of X chromosome
Exact source: GO:0060816

Members (9):
- CDYL (chromodomain Y like)
- HDAC3 (histone deacetylase 3)
- HNRNPK (heterogeneous nuclear ribonucleoprotein K)
- HNRNPU (heterogeneous nuclear ribonucleoprotein U)
- LBR (lamin B receptor)
- PCGF3 (polycomb group ring finger 3)
- PCGF5 (polycomb group ring finger 5)
- RLIM (ring finger protein, LIM domain interacting)
- SPEN (spen family transcriptional repressor)
